antigen processing and presentation of peptide antigen via MHC class I
Sus scrofa, Gene Ontology annotations

The process in which an antigen-presenting cell expresses a peptide antigen on its cell surface in association with an MHC class I protein complex. Class I here refers to classical class I molecules.

Identifier: GO:0002474
Synonyms: peptide antigen processing and presentation via MHC class I
Parent terms: is a antigen processing and presentation of peptide antigen
Child terms with annotated genes: peptide antigen assembly with MHC class I protein complex (3); antigen processing and presentation of endogenous peptide antigen via MHC class I (11); antigen processing and presentation of exogenous peptide antigen via MHC class I (2)
Aspect: biological process
Evidence codes: IEA electronic annotation

Genes annotated directly (3):
- ERAP2 (endoplasmic reticulum aminopeptidase 2): involved in, IEA
- TAPBP (TAP binding protein): involved in, IEA
- ERAP1 (endoplasmic reticulum aminopeptidase 1): involved in, IEA

Further genes annotated to more specific terms (15):
- TAP2 (transporter 2, ATP binding cassette subfamily B member)
- K7GLN3
- CD27 (CD27 molecule)
- MFSD6 (major facilitator superfamily domain containing 6)
- A0A286ZLI7
- LOC106508817 (retinoic acid early transcript 1E-like)
- ULBP1 (UL16 binding protein 1)
- PDIA3 (protein disulfide isomerase family A member 3)
- AZGP1 (alpha-2-glycoprotein 1, zinc-binding)
- TAP1 (transporter 1, ATP binding cassette subfamily B member)
- A0A287B6K9
- A0A287A642
- CALR (calreticulin)
- LOC100521998 (retinoic acid early transcript 1E-like)
- IFI30 (IFI30 lysosomal thiol reductase)
